# positive regulation of endothelial cell-matrix adhesion

Organism: Rattus norvegicus
Source: Gene Ontology annotations
Aspect: biological process
Evidence codes: IEA electronic annotation; IMP mutant phenotype; ISO sequence orthology; ISS sequence or structural similarity

Any process that activates or increases the frequency, rate or extent of endothelial cell-matrix adhesion.

Genes annotated directly (6):
- Rras (RAS related): involved in, IEA; ISO
- Rin2 (Ras and Rab interactor 2): involved in, ISO
- Plpp3 (phospholipid phosphatase 3): involved in, ISO
- Dicer1 (dicer 1 ribonuclease III): involved in, IMP PMID:23239824
- Gfus (GDP-L-fucose synthase): involved in, IEA; ISO
- Fut1 (fucosyltransferase 1): involved in, ISS; ISO

Identifier: GO:1904906
Synonyms: up regulation of endothelial cell-matrix adhesion; up-regulation of endothelial cell-matrix adhesion; upregulation of endothelial cell-matrix adhesion
Parent terms: is a positive regulation of cell-matrix adhesion; is a regulation of endothelial cell-matrix adhesion
Regulates: positively regulates endothelial cell-matrix adhesion
